Noonan syndrome KRAS
Homo sapiens, Enrichr library Rare Diseases GeneRIF Gene Lists

Set type: genes associated with a disease
Resource: https://www.ncbi.nlm.nih.gov/gene/about-generif

Genes (12):
RIT1 RAF1 HRAS SOS1 MAP2K1 SHOC2 NRAS PTPN1 MAP2K2 KRAS BRAF PTPN11
